Organism: Homo sapiens
Source: Harmonizome dataset GWAS Catalog SNP-Phenotype Associations
Set type: phenotype
Association: gene-phenotype associations by manual GWAS curation
Measurement: genetic association by data aggregation from genome-wide association and other genetic association studies

Genes (7):
SPAG16, LOC101928448, LOC101929701, SLC22A23, CLSTN2, ARHGEF7, SMIM2-AS1

Gene set: Fasting insulin (interaction)
Link: https://www.ebi.ac.uk/gwas/search?query=Fasting insulin (interaction)
